calcium ion transmembrane transport (GO:0070588)
Drosophila melanogaster, FlyEnrichr library GO Biological Process 2018

Set type: genes annotated to a Gene Ontology biological process

Genes (23):
- Ca-alpha1D (Ca[2+]-channel protein alpha[[1]] subunit D)
- Ca-alpha1T (Ca[2+]-channel protein alpha[[1]] subunit T)
- Ca-beta (Ca2+-channel-protein-beta-subunit)
- cac (cacophony)
- CG1090 (uncharacterized protein)
- CG12061 (uncharacterized protein)
- CG17167 (uncharacterized protein)
- CG43321 (uncharacterized protein)
- CG45062 (uncharacterized protein)
- CG45063 (uncharacterized protein)
- EMRE (Essential MCU regulator)
- fwe (flower)
- Letm1 (Leucine zipper and EF-hand containing transmembrane protein 1)
- MCU (Mitochondrial calcium uniporter)
- Nckx30C (Nckx30C)
- pain (painless)
- Prestin (prestin)
- SERCA (Sarco/endoplasmic reticulum Ca(2+)-ATPase)
- SPoCk (Secretory Pathway Calcium atpase)
- trp (transient receptor potential)
- Trpgamma (Transient receptor potential cation channel gamma)
- trpl (transient receptor potential-like)
- zyd (zydeco)
